# protein K29-linked ubiquitination

Organism: Canis lupus familiaris
Source: Gene Ontology annotations
Aspect: biological process
Evidence codes: IBA biological aspect of ancestor; IEA electronic annotation

A protein ubiquitination process in which a polymer of ubiquitin, formed by linkages between lysine residues at position 29 of the ubiquitin monomers, is added to a protein. K29-linked ubiquitination targets the substrate protein for degradation.

Genes annotated directly (1):
- RNF186 (ring finger protein 186): involved in, IBA; IEA

Genes annotated directly: involved in, IEA (8):
- UBE3C (ubiquitin protein ligase E3C)
- TRIM10 (tripartite motif containing 10)
- UBR5 (ubiquitin protein ligase E3 component n-recognin 5)
- TRAF7 (TNF receptor associated factor 7)
- UBE2S (ubiquitin conjugating enzyme E2 S)
- UBE2T (ubiquitin conjugating enzyme E2 T)
- ITCH (itchy E3 ubiquitin protein ligase)
- LOC102153893 (RING finger protein 224-like)

Identifier: GO:0035519
Synonyms: protein K29-linked polyubiquitination
Parent terms: is a protein polyubiquitination
